epidermis development
Sus scrofa, Gene Ontology annotations

The process whose specific outcome is the progression of the epidermis over time, from its formation to the mature structure. The epidermis is the outer epithelial layer of an animal, it may be a single layer that produces an extracellular material (e.g. the cuticle of arthropods) or a complex stratified squamous epithelium, as in the case of many vertebrate species.

Identifier: GO:0008544
Parent terms: is a tissue development; is a animal gross anatomical part developmental process
Child terms with annotated genes: epidermal cell differentiation (89); epidermis morphogenesis (11); skin epidermis development (38)
Aspect: biological process
Evidence codes: IBA biological aspect of ancestor; IEA electronic annotation

Genes annotated directly (4):
- SVEP1 (sushi, von Willebrand factor type A, EGF and pentraxin domain containing 1): involved in, IBA; IEA
- SCEL (sciellin): involved in, IBA; IEA
- MANSC4 (MANSC domain containing 4): involved in, IBA
- SPINT1 (serine peptidase inhibitor, Kunitz type 1): involved in, IBA

Genes annotated directly: involved in, IEA (15):
CERS3, HDAC3, LOC106510156, LCE7A, GRHL1, LCE3B, ACER1, LCE5A, YBX1, EDAR, LOC100152299, A0A8W4FE82, ZNF750, LOC106510159, ALDH3A2

Further genes annotated to more specific terms (115):
DLL1, GATA6, CLIC4, MED1, TXNIP, ERCC3, LOC100524022, KRT79, LOC100523123, INHBA, MYO6, CLRN2, ZDHHC18, KRT10, KRT84, KRT1, TGM1, LOC100523670, DLX3, ABCA12, LOC100621351, DSG1, KCNQ1, SOX9, ANXA1,
SPINK5, LOC110260322, KRT73, POU2F3, FZD3, LOC100621844, WNT10A, CASP3, ASAH1, LOC110260665, ERCC2, SLC4A7, JAG2, KRT27, LOC100621639, DSP, KRT5, LOC100626722, A0A8W4FDM5, IFT22, LOC102164968, ADAM9, EXPH5, KRT71, KRT3,
KRT75, LOC100155249, KRT25, LSR, LOC100515559, CDSN, KRT4, SOD1, APCDD1, SLC39A2, WHRN, IVL, LOC100737483, WNT5A, JAG1, KRT78, KRT72, DSC1, TGM3, LOC110255272, KRT80, KRT77, RHBDF2, UGCG, LOC100525573,
MAFB, TMEM79, CYSRT1, TMEM132E, A0A287BH52, ST14, A0A5G2QYQ8, CDH3, KRT82, PAFAH1B1, KRT74, WNT16, MYO3B, NFKBIZ, LOC110255312, CLDN1, ALOX12, LORICRIN, KRT28, A0A8W4FMX5, KRT17, OVOL1, KDF1, ALX4, SLC39A7,
LOC106507258, IL18, TP63, OVOL3, TGFB2, EPHA2, OVOL2, BCR, ALOXE3, SLC44A4, KRT2, ALOX12B, KDSR, FA2H, PLS1
